base-excision repair
Bos taurus, Gene Ontology annotations

In base excision repair, an altered base is removed by a DNA glycosylase enzyme, followed by excision of the resulting sugar phosphate. The small gap left in the DNA helix is filled in by the sequential action of DNA polymerase and DNA ligase.

Identifier: GO:0006284
Synonyms: BER
Parent terms: is a DNA repair
Child terms with annotated genes: base-excision repair, AP site formation (3); base-excision repair, gap-filling (2); telomere maintenance via base-excision repair (1)
Aspect: biological process
Evidence codes: IBA biological aspect of ancestor; IEA electronic annotation; ISS sequence or structural similarity

Genes annotated directly (10):
- APEX1 (apurinic/apyrimidinic endodeoxyribonuclease 1): involved in, IEA; IBA
- APEX2 (apurinic/apyrimidinic endodeoxyribonuclease 2): involved in, IBA
- DNA2 (DNA replication helicase/nuclease 2): involved in, IEA; ISS
- HMGA2 (high mobility group AT-hook 2): involved in, ISS
- HUWE1 (HECT, UBA and WWE domain containing E3 ubiquitin protein ligase 1): involved in, IBA
- MPG (N-methylpurine DNA glycosylase): involved in, IEA; IBA
- NEIL1 (nei like DNA glycosylase 1): involved in, IEA; IBA
- NEIL3 (nei like DNA glycosylase 3): involved in, IEA; ISS; IBA
- POLB (DNA polymerase beta): involved in, ISS; IBA
- SMUG1 (single-strand-selective monofunctional uracil-DNA glycosylase 1): involved in, IEA; ISS; IBA

Genes annotated directly: involved in, IEA (16):
ERCC6, FEN1, LIG1, LIG3, LIG4, MUTYH, NEIL2, NTHL1, OGG1, POLG, POLQ, TDG, UNG, USP47, WRN, XRCC1

Further genes annotated to more specific terms (2):
POLE, POLD1
